# autosomal dominant vitreoretinochoroidopathy

Organism: Caenorhabditis elegans
Source: Alliance of Genome Resources disease annotations
Evidence codes: IEA electronic annotation

A hereditary retinal dystrophy characterized by abnormal chorioretinal hypopigmentation and hyperpigmentation typically lying between the vortex veins and the ora serrata for 360 degrees and other ocular developmental anomalies that has material basis in heterozygous mutation in the BEST1 gene on chromosome 11q12.3.

Associated genes (1):
- best-24 (Bestrophin homolog 24): implicated via orthology, IEA based on BEST1 (Hsa)

Identifier: DOID:0111569
Synonyms: ADVIRC; Vitreoretinochoroidopathy; Vitreoretinochoroidopathy, Autosomal Dominant, With Nanophthalmos; Vitreoretinochoroidopathy dominant; vitreoretinochoroidopathy with microcornea, glaucoma, and cataract; VRCP
Parent terms: is a autosomal dominant disease; is a choroid disease; is a hereditary retinal dystrophy
